Gene list: cellular response to cytokine stimulus (GO:0071345)
Species: Danio rerio
Database: FishEnrichr library GO Biological Process 2018
Set type: genes annotated to a Gene Ontology biological process

Genes (51):
ccl19a, ccl19b, ccl20a, ccl20b, ccl25a, ccl25b, ccl32a, ccl34b, ccl35, ccl36, ccl38, ccl38a, ccl39.6, ccl44, crfb1, crfb12, crfb15, crfb16, crfb4, cxcl32b, f3a, f3b, foxh1, ghrh, ifngr1,
ifngr1l, ifngr2, ifnlr1, ifnphi1, ifnphi4, il10ra, il10rb, il20ra, il22ra2, inpp5ka, inpp5kb, irak1, irak3, jak2a, jak2b, jak3, LOC100002392, LOC101884623, lrch1, rbmx, rigi, ripor2, sbno2a, si:ch73-63e15, si:dkeyp-75h12,
xcl32a
